control of skeletal myogenesis by hdac and calcium/calmodulin-dependent kinase (camk)
Homo sapiens, Harmonizome dataset Biocarta Pathways

Link: http://cgap.nci.nih.gov/Pathways/BioCarta/h_hdacPathway
Set type: pathway
Association: protein-pathway associations from curated pathways
Measurement: association by literature curation

Genes (21):
AKT1, AVP, BORCS8-MEF2B, CABIN1, CAMK2B, CREBBP, EP300, GRIP1, HDAC5, KAT2B, MAPK14, MAPK7, MEF2A, MEF2C, MEF2D, MYOD1, NFATC1, PDPK1, PIK3CA, PIK3R1, YWHAH
